Organism: Homo sapiens
Source: ChEA3 tissue library, lymphatic
Content: genes co-expressed with the factor in samples of this tissue

Co-expressed genes (300):
NUTM2G, SPDYE11, MAML1, INPP5B, ACTG1P14, WDFY2, KAT7, LRRTM4, SPDYE9, SPDYE8, CCDC141, VTI1A, RPL9P30, SPDYE21, NPIPB9, FNDC9, DPF3, SLC24A2, CAGE1, TAPBP, CRACR2A, HELZ, SCYL3, MOB3A, TEC,
SLC3A1, ATAD2B, RP11-705C15.2, AC069063.2, CDH8, RP1-168P16.3, ANKRD44, KRT18P57, CYP2T1P, ADAM1B, TMEM78, ODCP, SHPRH, ZNF90P1, ZNF687, CYSLTR1, RP11-16E23.4, EEF1A1P3, FAM120B, PLA2G4D, COL4A4, AC017035.2, PMS2P9, CLNK, ZFP36L1,
BORCS5, ATF7IP2, RP11-235E17.2, KDM4C, RAPGEF6, LDHAL6CP, AC022182.2, UBE3B, ATF7IP, HIF1AN, HTN3, RPA4, AC008565.1, MAST3, AC012513.4, GIT2, PATE4, POLH, ARHGAP15, C4orf36, B3GALT4, GRK6P1, CCDC97, SPDYE3, TBC1D31,
PSD4, CELA2A, PLD6, ACP6, CEP43, TTC31, INPP5D, AC109486.1, KB-1396H2.2, DOCK8, HSP90AB7P, MRTFA, GVINP1, BCAS2P2, TSPAN31, NCOA2, TMEM229B, TRDC, SCML4, CEP83, KRT18P31, HCFC1, KLHL28, AK3P5, RP11-217O12.1,
NIPSNAP3B, AC096582.9, TTC34, GSG1, IL2RG, RARG, ATP5MC2P3, SH3GL1P1, UEVLD, BORCS7-ASMT, SLC22A20P, RP11-599B13.6, OR52P1, PGAM1P10, DOCK2, KLRF2, ORC4, ABHD15, TRGC1, CALHM2, GPR68, PRAM1, PPIAP29, PRMT1P1, SPN,
KIT, OGG1, TAMM41, LINC02898, TMC6, REXO1L1P, ZSCAN25, RP11-5N19.3, PTPN4, RP3-499B10.3, VRK3, MIDEAS, IFITM1, RP11-123C21.2, AC141586.5, BCAS3, RP11-402J7.2, ZNF66, RP11-526D8.11, NPAT, AC009060.2, PCIF1, HMGB1P19, TXK, RP13-1056D16.2,
MTCYBP3, RP3-497J21.1, TSSC2, EMBP1, AL354828.2, CLEC16A, RP11-468E2.4, METTL22, MTND5P2, GPR132, GS1-124K5.2, TES, MTMR7, SH2D1B, RFT1, GS1-165B14.2, PTGDR, ZKSCAN8, PIGM, ZNF292, IPCEF1, GOLGA8O, BCAS1, ZBTB12BP, POM121L14P,
RAD9B, CCR6, RXFP4, CATSPER2P1, RP3-355L5.3, IL16, RP11-380G5.3, RP11-449H3.3, BCOR, KCTD7, RTKN2, WDPCP, CTD-3214H19.4, RP11-144C15.2, IL23R, RGL4, CENPC, KMT2C, ARHGAP9, PTK2B, RP4-742C19.12, CELF2, POM121L7P, SPIN3, SLA,
YWHAZ, TOGARAM2, RP11-295B17.6, RNF152P1, DCDC2B, RP11-43D4.2, RP11-204C16.4, C10orf53, RP11-44D5.1, LATS1, HLA-H, OR7E94P, AMPD3, STK17B, BMP8B, ZNF16, STN1, GPR174, MED9, AQR, CD47, EMP3, SP100, GCNT7, ADCY7,
TSPYL4, MSANTD1, HMGB3P21, KLF12, ZKSCAN3, AC013264.1, VPS13B, ADAMTSL3, UPK3BP1, KLRB1, POU5F2, SPDYE16, ATP9B, CCDC142, IFNL1, UBIAD1, SRCAP, TSPAN32, HACD4, LARP4P, PTPN7, SLC25A35, SRRM1P3, DPF2, RHD,
CASP2, ACTR3C, MAML2, EFCAB8, LAT2, DUSP18, TRGV9, STK38, BLOC1S6, ZNF790, ZNF407, PREX1, CEP72, CTD-2013N17.1, TMPPE, LST1, TMIGD2, MORN1, ZNF764, EFCAB3, ZNF142, ZNF573, ENTPD1, PLEKHN1, CTC-287O8.1,
PAK2, CBX5P1, REV3L, KHDC1, PLEKHM1P1, HSH2D, CIDECP1, SNTN, LIF, ZBTB16, PTBP1P, MTND2P9, MORC4, MTND1P10, RP5-1009N12.1, SLC25A5P1, EPS15P1, KRT86, RP11-402K9.1, RP11-492D6.3, MIS18BP1, HECTD4, TMEM216, NPAP1P4, RABGAP1L

Transcription factor: POU6F2 (POU class 6 homeobox 2)
